Relations of Homo sapiens ANP32E in curated interaction databases, through Pathway Commons

ANP32E interacts with ACE2 (BioGRID) [PMID 36057605]; ACTC1 (BioGRID) [PMID 30890647]; ACTL6A (IntAct) [PMID 24463511]; ACTR6 (IntAct) [PMID 24463511]; AHCYL1 (BioGRID) [PMID 26344197]; AHCYL2 (BioGRID) [PMID 26344197]; ANP32A (BioGRID) [PMID 26344197]; ATG7 (BioGRID) [PMID 22863883]; ATP6V1C1 (BioGRID) [PMID 22863883]; BAP1 (BioGRID) [PMID 35446349]; BIRC3 (BioGRID) [PMID 30948266]; BRD4 (BioGRID) [PMID 32416067]; BRD7 (BioGRID) [PMID 30940648, 33961781]; BRD8 (IntAct/BioGRID) [PMID 24463511, 35831314]; CBX3 (BioGRID) [PMID 34079125]; CLPP (BioGRID) [PMID 32628020]; DDA1 (BioGRID) [PMID 37689310]; DDB1 (IntAct) [PMID 24463511]; DDX23 (BioGRID) [PMID 34079125]; DMAP1 (IntAct/BioGRID) [PMID 24463511, 26344197]; DNAJB6 (BioGRID) [PMID 33957083]; DNAJC9 (BioGRID) [PMID 33957083]; E2F4 (BioGRID) [PMID 35253629]; EFTUD2 (BioGRID) [PMID 28515276]; EIF3G (BioGRID) [PMID 35831314].
ANP32E interacts with EP400 (IntAct) [PMID 24463511]; EPC1 (IntAct) [PMID 24463511]; EPC2 (IntAct) [PMID 24463511]; ESR1 (BioGRID) [PMID 23403292]; EWSR1 (BioGRID) [PMID 24999758]; FBXO7 (BioGRID) [PMID 27503909]; FOS (IntAct/BioGRID) [PMID 20195357]; FOXC1 (BioGRID) [PMID 34551306]; FYTTD1 (BioGRID) [PMID 19836239]; G3BP1 (BioGRID) [PMID 26777405]; G3BP2 (BioGRID) [PMID 35831314]; H2AC11 (BioGRID) [PMID 33961781]; H2AC13 (BioGRID) [PMID 33961781]; H2AC15 (BioGRID) [PMID 33961781]; H2AC16 (BioGRID) [PMID 33961781]; H2AC17 (BioGRID) [PMID 33961781]; H2AC21 (BioGRID) [PMID 33961781]; H2AC4 (BioGRID) [PMID 27248496, 33961781]; H2AC8 (BioGRID) [PMID 27248496, 33961781]; H2AZ1 (IntAct/BioGRID) [PMID 24463511, 28242625, 33961781, 35271311]; H2BC1 (IntAct/BioGRID) [PMID 26186194, 28514442, 33961781]; H2BC10 (IntAct/BioGRID) [PMID 24463511, 33961781]; H2BC11 (IntAct) [PMID 24463511]; H2BC17 (BioGRID) [PMID 33961781]; H2BC21 (BioGRID) [PMID 35271311].
ANP32E interacts with H2BC26 (BioGRID) [PMID 33961781]; H2BC3 (BioGRID) [PMID 27248496]; H2BC4 (IntAct/BioGRID) [PMID 24463511, 33961781]; H2BC5 (BioGRID) [PMID 33961781]; H2BC6 (IntAct/BioGRID) [PMID 24463511, 33961781]; H2BC7 (IntAct/BioGRID) [PMID 24463511, 33961781]; H2BC8 (IntAct/BioGRID) [PMID 24463511, 33961781]; H3C1 (IntAct/BioGRID) [PMID 24463511, 29568061]; H3C10 (IntAct/BioGRID) [PMID 24463511, 29568061]; H3C11 (IntAct/BioGRID) [PMID 24463511, 29568061]; H3C12 (IntAct/BioGRID) [PMID 24463511, 29568061]; H3C2 (IntAct/BioGRID) [PMID 24463511, 29568061]; H3C3 (IntAct/BioGRID) [PMID 24463511, 29568061]; H3C4 (IntAct/BioGRID) [PMID 24463511, 29568061]; H3C6 (IntAct/BioGRID) [PMID 24463511, 29568061]; H3C7 (IntAct/BioGRID) [PMID 24463511, 29568061]; H3C8 (IntAct/BioGRID) [PMID 24463511, 29568061]; H4C1 (IntAct/BioGRID) [PMID 24463511, 27248496]; H4C11 (IntAct/BioGRID) [PMID 24463511, 27248496]; H4C12 (IntAct/BioGRID) [PMID 24463511, 27248496]; H4C13 (IntAct/BioGRID) [PMID 24463511, 27248496]; H4C14 (IntAct/BioGRID) [PMID 24463511, 27248496]; H4C15 (IntAct/BioGRID) [PMID 24463511, 27248496]; H4C16 (IntAct/BioGRID) [PMID 24463511, 27248496]; H4C2 (IntAct/BioGRID) [PMID 24463511, 27248496].
ANP32E interacts with H4C3 (IntAct/BioGRID) [PMID 24463511, 27248496]; H4C4 (IntAct/BioGRID) [PMID 24463511, 27248496]; H4C5 (IntAct/BioGRID) [PMID 24463511, 27248496]; H4C6 (IntAct/BioGRID) [PMID 24463511, 27248496]; H4C8 (IntAct/BioGRID) [PMID 24463511, 27248496]; H4C9 (IntAct/BioGRID) [PMID 24463511, 27248496]; HSCB (IntAct/BioGRID) [PMID 28380382]; HSPA8 (IntAct/BioGRID) [PMID 24463511, 32687490]; IMMP2L (IntAct/BioGRID) [PMID 31617661]; ING3 (IntAct) [PMID 24463511]; IPO9 (IntAct) [PMID 24463511]; KAT5 (IntAct) [PMID 24463511]; KIF23 (BioGRID) [PMID 31586073]; KPNA1 (IntAct/BioGRID) [PMID 26496610, 33961781, 35271311]; KPNA5 (BioGRID) [PMID 33961781]; KPNA6 (BioGRID) [PMID 33961781, 35271311]; LMNA (IntAct/BioGRID) [PMID 29568061]; LRRK2 (IntAct) [PMID 31046837]; MEPCE (BioGRID) [PMID 17643375]; MGMT (BioGRID) [PMID 16226712]; MORF4L1 (IntAct) [PMID 24463511]; MORF4L2 (IntAct) [PMID 24463511]; MRGBP (IntAct) [PMID 24463511]; MSH2 (IntAct) [PMID 24463511]; MSH6 (IntAct) [PMID 24463511].
ANP32E interacts with MYC (BioGRID) [PMID 36424410]; NAA40 (BioGRID) [PMID 33916271]; NAP1L1 (IntAct) [PMID 24463511]; NIFK (BioGRID) [PMID 34079125]; NOP56 (BioGRID) [PMID 34079125]; NR2C2 (BioGRID) [PMID 30463901]; NR4A2 (IntAct) [PMID 20195357]; NSD2 (BioGRID) [PMID 31248990]; NXF1 (BioGRID) [PMID 29395067]; OTUB1 (IntAct) [PMID 26752685]; P2RY6 (IntAct/BioGRID) [PMID 30833792]; PAPPA (BioGRID) [PMID 26344197]; PARD3 (BioGRID) [PMID 18685789]; PARP1 (IntAct/BioGRID) [PMID 24463511, 34079125, 35013556]; PBRM1 (BioGRID) [PMID 33961781]; PKHD1 (BioGRID) [PMID 18685789]; PMAIP1 (BioGRID) [PMID 32913203]; POLR1D (BioGRID) [PMID 35271311]; POLR1E (BioGRID) [PMID 35271311]; POLR1G (BioGRID) [PMID 34079125]; PRC1 (BioGRID) [PMID 31586073]; PRKDC (IntAct) [PMID 24463511]; PTEN (BioGRID) [PMID 31685992]; PTPN2 (BioGRID) [PMID 27432908]; RAD50 (IntAct) [PMID 24463511].
ANP32E interacts with RDX (BioGRID) [PMID 22863883]; RNASEH2B (BioGRID) [PMID 22863883]; RNF123 (BioGRID) [PMID 29676528]; RPL31 (BioGRID) [PMID 34079125]; RPS2 (BioGRID) [PMID 22939629]; RPS24 (BioGRID) [PMID 34079125]; RUVBL1 (IntAct/BioGRID) [PMID 24463511, 35831314]; RUVBL2 (IntAct/BioGRID) [PMID 24463511, 35831314]; SARS1 (BioGRID) [PMID 22863883]; SMAD2 (IntAct/BioGRID) [PMID 20195357]; SNX2 (BioGRID) [PMID 22863883]; SNX6 (BioGRID) [PMID 22863883]; SOX2 (IntAct/BioGRID) [PMID 23667531]; SRCAP (IntAct) [PMID 24463511]; SRP9 (BioGRID) [PMID 35271311]; SSRP1 (IntAct) [PMID 24463511]; SUPT16H (IntAct) [PMID 24463511]; TENT5C (BioGRID) [PMID 32963011]; TES (BioGRID) [PMID 28378594]; TPGS1 (BioGRID) [PMID 33961781]; TPI1 (BioGRID) [PMID 26344197]; TRIM25 (BioGRID) [PMID 29117863]; TRIM28 (BioGRID) [PMID 29955894]; TRIM67 (BioGRID) [PMID 36215168]; TRRAP (IntAct) [PMID 24463511].
ANP32E interacts with UBA5 (IntAct/BioGRID) [PMID 26496610]; UBC (BioGRID) [PMID 28190767]; UCHL5 (BioGRID) [PMID 21800051]; UNK (BioGRID) [PMID 25737280]; USP1 (BioGRID) [PMID 36352191]; VPS35 (BioGRID) [PMID 22863883]; VPS72 (IntAct/BioGRID) [PMID 24463511, 26344197]; XRCC5 (IntAct) [PMID 24463511]; XRCC6 (IntAct/BioGRID) [PMID 24463511, 30585729]; YEATS4 (IntAct) [PMID 24463511]; ZDHHC5 (IntAct) [PMID 31402609]; ZNF330 (BioGRID) [PMID 34079125]; ZNHIT1 (IntAct) [PMID 24463511].